Phenotype: resistance to chemicals: decreased (sulfometuron)
Species: Saccharomyces cerevisiae S288C
Database: Saccharomyces Genome Database phenotype annotations
Parent terms: is a resistance to chemicals: decreased

Genes whose perturbation gives this phenotype (1):
- UBC9 (E2 SUMO-conjugating protein UBC9): conditional, classical genetics, amino acid starvation | permissive temperature (28°C) PMID:20504900
